PMC4531812-13058 2015 618 MOESM11 ESM.xlsx-TCGA Sparse KM-TFAP2B TFAP2B
Homo sapiens, Enrichr library Rummagene transcription factors

Study: PMC4531812
Set type: gene sets mined from supplementary tables of open-access papers
Resource: https://rummagene.com/

Genes (1083):
ABAT, ABCA6, ABCA8, ABCA9, ABCB1, ABCC8, ABI3BP, ABLIM3, ACADL, ACADSB, ACE2, ACSL5, ACSM1, ADAM12, ADGRF1, ADGRG2, ADGRV1, ADH1A, ADH1B, ADH1C, ADM, ADORA2B, ADRA2A, ADRB2, AFF3,
AGO2, AGR2, AGR3, AIF1, AK5, AK8, AKAP12, AKR1C1, AKR1C2, AKR1C3, AKR1C4, AKR7A2, AKR7A3, AKR7L, ALDH1A1, ALDH1A3, ANGPTL1, ANGPTL7, ANKRD35, ANLN, ANXA13, ANXA6, ANXA9, AOAH, AOX1,
APBB2, APLF, APOBEC3B, APOBEC3D, APOBEC3F, APOBEC3G, APOBEC3H, APOD, APOL1, APOL2, APOL3, APOL4, AR, ARHGAP11A, ARHGAP15, ARHGAP20, ARID5B, ARMC3, ARMCX2, ARMCX5-GPRASP2, ARMH4, ARSG, ARSK, ART3, ART5,
ARV1, ASAH1, ASB2, ASB9, ASNS, ASPA, ASPM, ATAD2, ATOSA, ATP6V1C2, ATP8B4, AUNIP, AURKA, AURKB, AXL, B3GNT4, B3GNT8, BANK1, BBOF1, BBOX1, BCAS1, BCL11A, BCL11B, BCL2L10, BCL2L14,
BEND5, BHLHE22, BHMT2, BIK, BIRC3, BIRC5, BLM, BMERB1, BMP6, BMP8A, BMP8B, BMX, BNC2, BOC, BOP1, BPIFB1, BRI3BP, BST2, BTG2, BTG3, BTLA, BUB1, BUB1B, C1GALT1, C1QTNF7,
C1QTNF9, C1QTNF9B, C1RL, C1S, C3, C6, C7, CA13, CABCOCO1, CACNA2D2, CACNG4, CADPS2, CALCRL, CALHM5, CANT1, CAPN13, CAPS2, CAPSL, CARD6, CASD1, CASP1, CATSPERE, CATSPERQ, CAV2, CAVIN2,
CBLN4, CBR3, CCDC125, CCDC170, CCDC178, CCDC191, CCDC40, CCDC8, CCDC80, CCDC88B, CCDC89, CCL11, CCL13, CCL15, CCL17, CCL20, CCL23, CCL8, CCN4, CCNA1, CCNB2, CCND1, CCNE1, CCNG2, CCR2,
CCR5, CD109, CD300LF, CD48, CD69, CD74, CD79B, CD83, CD8B, CD8B2, CDC20, CDC25B, CDC25C, CDC42EP3, CDCA3, CDCA5, CDCA7, CDCA8, CDH1, CDH11, CDO1, CDT1, CEACAM20, CENPA, CENPE,
CENPI, CENPM, CENPO, CENPW, CEP55, CFAP126, CFAP206, CFAP300, CFAP43, CFAP45, CFAP52, CFAP61, CFH, CFHR3, CFHR4, CFI, CFTR, CGN, CH25H, CHAC2, CHD6, CHI3L1, CHODL, CHRNA6, CHST3,
CHURC1, CIRBP, CISH, CKAP2L, CKMT2, CKS2, CLCN4, CLDN8, CLEC10A, CLEC4A, CLEC7A, CLEC9A, CLIC5, CLIC6, CLIP4, CLRN3, CLSTN2, CLXN, CLYBL, CMBL, CMTM7, CMYA5, CNGA1, CNKSR3, CNTNAP3,
CNTNAP3B, CNTNAP3C, COL14A1, COL16A1, COL1A1, COL1A2, COL4A5, COL4A6, COL6A3, COL6A6, COL9A1, COL9A3, COLEC11, COP1, CPA3, CPVL, CPXM1, CPXM2, CPZ, CRABP1, CRISPLD1, CROT, CRTAM, CRYAB, CSRP2,
CST7, CTSG, CTSL, CTSO, CTSV, CTTNBP2, CX3CR1, CXADR, CXCL1, CXCL12, CXCL14, CXCL2, CXCL3, CXCR6, CYB561, CYB5A, CYB5R2, CYBRD1, CYC1, CYP24A1, CYP26B1, CYP39A1, CYP4B1, CYP7B1, CYSLTR1,
DACH1, DBX2, DCN, DCPH1, DDO, DDR2, DEFB1, DEGS1, DEPDC1, DEPDC1B, DEPP1, DGAT2, DIAPH3, DKK2, DLC1, DMGDH, DNAAF1, DNAAF11, DNAAF4, DNAH5, DNAH7, DNAI3, DNAI4, DNAI7, DNAJC12,
DNALI1, DNASE1, DNASE1L3, DNER, DOCK8, DOK1, DOK7, DPT, DRC11, DRC2, DRC3, DSC2, DSC3, DSCC1, DUOXA1, DYNLRB2, DZIP3, E2F1, E2F7, E2F8, EBF1, EBF3, ECM2, ECRG4, EDN2,
EDN3, EDNRA, EFCAB6, EFCC1, EFEMP1, EFHB, EFHC2, EGFR, EGR2, EGR3, EHF, ELAC1, ELAPOR1, ELAPOR2, ELF5, ELN, EMP1, EMX2, EN1, ENKUR, ENPP1, ENPP2, ENPP6, EPB41L4A, EPHB1,
EPHX2, ERBB4, ESR1, ESRP2, EVA1C, EVL, EXO1, F10, F2RL2, FABP7, FAM107A, FAM110B, FAM161B, FAM20A, FAM241A, FAM81A, FAM81B, FAM89A, FANCA, FANCI, FANK1, FAP, FAS, FASLG, FBP1,
FBXO15, FBXO16, FCER1A, FERMT1, FGF2, FGF7, FGFBP1, FGL2, FKBP4, FLI1, FLRT2, FLRT3, FLT3, FMNL2, FMO2, FMO5, FOXC1, FOXM1, FREM1, FRMD6, FRY, FRZB, FSCN1, FSIP1, FSTL1,
FXYD1, FYB2, FZD7, GABRP, GAL, GALNT12, GALNT6, GAPT, GAS2, GAS2L2, GASK1B, GATA6, GDF10, GEM, GFOD1, GFRA1, GGTA1, GHRL, GIMAP1, GIMAP7, GIMAP8, GINS2, GIPC2, GJB3, GLCCI1,
GLI1, GLI2, GLT8D2, GNG11, GOLM1, GPM6B, GPR18, GPR183, GPR34, GPR65, GPRASP1, GPRASP2, GPRIN2, GPSM2, GRAMD2A, GREB1, GRHL1, GRIK3, GRK4, GRPR, GSDMC, GSTP1, GTSE1, GZMB, GZMH,
GZMK, H2AC7, H2AJ, H2AX, HASPIN, HCLS1, HDX, HELZ, HGH1, HID1, HLA-DOB, HMCN1, HNMT, HORMAD1, HOXB2, HOXD8, HPX, HRK, HSD17B2, HSPB1, HTR2B, HTRA1, HTRA3, ID4, IFI35,
IGF1, IGFBP4, IGSF10, IL12A, IL12RB2, IL17RD, IL18, IL18R1, IL1R2, IL20, IL20RA, IL22RA2, IL33, IL34, IL6ST, IMPA2, INHA, INKA1, INPP4B, INSIG1, INTS6L, IQCK, IQGAP2, IQGAP3, IQUB,
IRX5, ISM1, ITGBL1, ITIH5, ITM2A, ITPKA, ITPR3, JAM2, JAML, JHY, KANK1, KAT6B, KCNE1, KCNG1, KCNJ16, KCNK5, KCNN4, KDM4B, KDM4D, KDM4E, KDM4F, KHDRBS3, KIAA0040, KIF11, KIF16B,
KIF20A, KIF23, KIF2C, KIF4A, KIF4B, KIFC1, KIT, KL, KLHL29, KLK10, KLK8, KLRG1, KLRG2, KMO, KNL1, KRT16, KRT18, KRT222, KRT23, KRT6A, KRT6B, KRT6C, LAD1, LAMA2, LAMB3,
LAMP3, LAMP5, LARGE2, LAYN, LCN2, LDHB, LEMD1, LFNG, LGALS2, LGALSL, LIMCH1, LMO4, LOXL1, LOXL4, LPAR6, LRFN2, LRFN4, LRG1, LRGUK, LRIG1, LRP8, LRRC17, LRRK2, LTF, LUM,
LY75, LY75-CD302, LYNX1, LYNX1-SLURP2, LZTFL1, MAB21L1, MAGED2, MAGEL2, MAK, MALT1, MAMDC2, MAMLD1, MAOB, MAP2K6, MAP9, MAPK10, MCM10, MCM4, MDH1B, MED13, MEDAG, MEIS2, MEIS3, MEIS3P1, MEIS3P2,
MELK, MELTF, MEOX2, MFAP3L, MFAP4, MIA, MICALL1, MID1, MISP, MKI67, MMEL1, MMP12, MMP2, MMP23B, MMP3, MMRN1, MNDA, MNS1, MOB3B, MORN5, MPP7, MPZL2, MS4A2, MS4A6A, MS4A6E,
MSX2, MXRA8, MYRIP, N4BP3, NABP1, NAMPT, NAP1L2, NAP1L3, NAT1, NAT2, NBEA, NCAM2, NCAPH, NCOA7, NDC80, NDN, NDRG1, NDRG2, NEIL3, NEK10, NFE2L3, NFIA, NFIB, NFIL3, NFIX,
NHERF1, NHSL1, NKAIN1, NKAPL, NLGN1, NLGN4X, NLGN4Y, NLRP3, NMB, NME3, NME5, NME8, NMI, NOSTRIN, NPM2, NPR3, NR3C2, NREP, NRTN, NT5DC2, NTN4, NTNG1, NTRK2, NUCB2, NUDT18,
NUF2, OBP2A, OBP2B, OCA2, ODC1, OGFRL1, OGN, OLFM4, OLFML3, OLIG1, OMD, ORC1, ORC6, OSCP1, OSR1, OTX1, OXGR1, P2RY12, P2RY13, P2RY14, P4HTM, PADI2, PAK5, PCDH18, PCDH7,
PCDHB4, PDCD4, PDE1A, PDGFD, PDGFRA, PDK4, PDZD2, PEBP4, PEDS1, PEDS1-UBE2V1, PELI1, PEX11A, PFKP, PGR, PHGDH, PHYHD1, PHYHIP, PIERCE1, PIGR, PIH1D2, PIK3C2G, PIMREG, PIP, PKP1, PLA2G4A,
PLA2G4C, PLA2R1, PLAC8, PLAC9, PLCE1, PLCL1, PLD4, PLEKHA4, PLIN1, PLPP3, PLS3, PLXNC1, PM20D2, POLQ, POSTN, PPIL6, PPP1R14C, PPP1R1A, PPP2R3A, PRC1, PRDM13, PRELID3A, PRELP, PREX1, PRKX,
PRKY, PROM1, PROS1, PRR15, PRSS27, PSAT1, PSMD12, PTCHD1, PTGDS, PTGER3, PTGER4, PTGIS, PTH1R, PTPRB, PTPRT, PTPRZ1, PTX3, PUF60, PWWP3B, PYHIN1, QPCT, RAB27B, RACGAP1, RAD54L, RAI2,
RALGPS2, RARB, RARRES1, RASSF9, RBKS, RBM11, RBMS3, RCAN1, RCSD1, RDH10, RECQL4, REEP1, REEP6, RERG, RGL1, RGS18, RGS2, RGS4, RHBDL2, RHBG, RHOH, RIMS3, RIMS4, RNASE4, RNASE6,
RNF144B, RNF182, RNF183, RNF217, ROPN1, ROPN1B, ROPN1L, ROS1, RPP25, RSPH1, RSPH4A, RSPO1, RSPO3, RTN4R, RUNDC3B, RUNX1T1, RUNX3, S100B, SAMD15, SAMD3, SAMD9L, SAPCD2, SARAF, SASH3, SCARA5,
SCN2B, SCN4B, SCNN1A, SCPEP1, SCRG1, SCUBE2, SDHAF3, SELE, SELL, SELP, SELPLG, SEMA3C, SEMA3E, SERPINA5, SERPINB3, SERPINB4, SERPINB5, SERPINF1, SFRP1, SFRP2, SFRP4, SGK1, SH2D2A, SH3BGR, SH3BGRL,
SH3RF2, SHC4, SIDT1, SKA1, SKA3, SLAMF1, SLC16A1, SLC16A4, SLC16A6, SLC18B1, SLC22A5, SLC26A3, SLC26A9, SLC28A3, SLC2A10, SLC39A6, SLC40A1, SLC46A3, SLC4A11, SLC4A8, SLC5A1, SLC60A1, SLC6A14, SLC6A16, SLC7A5,
SLC7A8, SLFN12, SLFN12L, SLPI, SMC1B, SMIM14, SNAI3, SNCAIP, SNED1, SOD3, SORCS2, SORD, SOSTDC1, SOX10, SOX9, SPARC, SPART, SPATA17, SPATA20, SPATA4, SPATA6L, SPEF2, SPON1, SPRR1B, SPRY1,
SPTLC3, SRARP, SRD5A1, SRGAP1, SRSF12, ST6GAL1, ST6GAL2, ST8SIA1, STAP1, STAR, STARD10, STEAP1, STEAP1B, STEAP2, STIL, STMN1, STOX2, SULT2B1, SYBU, SYTL2, SYTL3, SYTL4, TAC1, TACC3, TAF4B,
TANC2, TASL, TBC1D9, TCEAL1, TCEAL3, TCEAL5, TCEAL7, TCIM, TEK, TENT5B, TFEC, TFF1, TFF3, TGFB2, TGFBR3, TGM1, THBS4, THRSP, THSD4, THSD7A, TICRR, TIGD5, TLL1, TLR1, TLR3,
TLR6, TLR7, TMC5, TMCC3, TMEM119, TMEM123, TMEM130, TMEM140, TMEM182, TMEM255A, TMEM65, TMEM71, TMPRSS13, TMPRSS3, TMTC2, TNFAIP8, TNFRSF21, TNFSF10, TNIK, TNN, TOX, TOX3, TP53INP1, TP63, TPO,
TPPP3, TPRG1, TPX2, TRAF3IP3, TRAT1, TRIM2, TRIM29, TRIM34, TRIM36, TRIM6, TRIP13, TRMT9B, TROAP, TRPV6, TSHZ2, TSLP, TSNAXIP1, TSPAN1, TSPAN15, TSPAN6, TSPAN7, TTC39A, TTC39B, TTK, TTYH1,
TXLNB, TXNDC16, TXNIP, UBE2C, UBE2E3, UBE2S, UBXN10, UBXN8, UCHL1, UGCG, VCAN, VEGFA, VGLL1, VLDLR, VSNL1, VTCN1, VWA5A, WIF1, WLS, WNT11, WNT3, WWP1, YBX3, ZBTB16, ZBTB18,
ZDHHC23, ZFP2, ZFP37, ZMYND10, ZNF117, ZNF250, ZNF286A, ZNF286B, ZNF365, ZNF366, ZNF385B, ZNF462, ZNF486, ZNF490, ZNF493, ZNF506, ZNF521, ZNF595, ZNF600, ZNF608, ZNF679, ZNF708, ZNF716, ZNF718, ZNF722,
ZNF726, ZNF728, ZNF732, ZNF735, ZNF831, ZNF90, ZSWIM5, ZWINT
